Organism: Homo sapiens
Source: ChEA3 tissue library, hematopoietic
Content: genes co-expressed with the factor in samples of this tissue

Co-expressed genes (300):
LARP7P2, ZRANB3, PRCD, RP13-1056D16.2, TAAR5, TBCAP2, RP11-147L13.7, CTD-2517O10.5, VPS11, OR4C13, LSP1P1, RP11-476C8.2, AP000347.4, RP11-136G2.1, ZBTB21, RPS15AP16, PHF13, LIPT2, RP11-322L17.1, SNX16, OR4C9P, ZNF613, ATP5MFP3, ATL2, PYDC2,
PROSER1, RP11-575C1.1, TRAM1L1, C17orf75, RPSAP62, LRP5L, SETDB1, GS1-309P15.4, CCDC163, H4C15, CCR10, CDC73, DCAF5, UBE2CP2, CDC27P3, RP11-15B24.5, GTF2IP4, RP11-318G8.2, ITGAD, ZNF736P1Y, ETNK1, RP11-76H14.2, LRRC19, AP000357.4, TOP2B,
AHSA2P, CHRNB3, CCDC18, SNX29P2, RP11-738O11.9, ZNF596, RP11-640N20.6, HLCS, DONSON, RP11-10G12.2, PSMD4P1, NAA40, RP11-32B5.1, RPSAP59, SHFL, SSR2, RP11-5G18.2, TRGV9, XPNPEP2, TMEM70, PIK3AP1, TRBV5-8, EID2, RPL30P1, RP11-448G4.2,
ZNF80, CTBP2P7, MUL1, AGAP4, ARL14EP, RP11-545E8.1, RP11-206F17.2, TARS3, RPL31P28, RNFT2, CACNB4, RPSAP43, CTBP2P8, ADCK2, RP11-271K11.5, MRPS11P1, EXT1, CTD-3105H18.5, RC3H2, CDC27P2, PSMC1P8, ARHGAP32, ZNF260, RPS7P13, RP11-259P15.3,
SLC39A10, UBXN7, MRPS21P1, NDUFA5P1, RAB5A, RP11-380G5.3, LCORL, LDHAP3, EIF1AD, RP11-441M10.1, CTD-2026D20.3, C18ORF21, ICE2, PHF10, ZC3H11B, NDUFA5P10, EID1, ARMH2, RPL7P53, AP3M2, AC108479.2, FOLH1B, TMSB10P1, CTC-448F2.3, DPH1,
CASP4, TMEM78, CFAP70, THAP12, KIAA1586, RPS15P9, MCFD2P1, XXYLT1, OR6M1, RPL18P10, HMGB1P28, HMGB1P16, CEP104, CAB39, RP11-1023L17.1, RP4-604A21.1, RP1-182O16.2, TDH, NDUFA5P12, DGKZP1, SNX29P1, HNRNPA1P71, RP11-23F23.3, SHLD2P2, PDPR,
RP11-254A17.1, TSTD2, LNX1, RP11-136C24.1, RP11-475I24.9, RAB21, DCUN1D4, CASTOR1, GBP7, MIS18A, C1orf141, AC010878.3, RPSAP18, RP11-319C21.1, AC105339.1, GLRX3P2, CTBP2, NOL9, RWDD4, PPP1R10, RPL7P25, AKAP12, KLRF2, ARL1, GCKR,
ST13P10, AC068724.1, RPRD2, TAS2R46, ULBP1, RWDD2A, RSRC1, SURF2, FBXL2, HLA-DRB2, SVIP, ELMOD2, RP11-178A10.3, SERF1B, TIA1, RPS18P12, E2F2, HMGB1P48, RP11-416L21.1, AC002056.3, RP11-330L19.1, NRL, SNTN, EP400, ZNF562,
HMGB1P26, REST, ZFP69, RP11-543P15.1, GLRA1, RP11-1O7.1, GLYATL1P1, WNK4, MTND1P22, AK3P5, CUBN, SVBP, EEF1A1P14, RP11-1070A24.1, OBI1, ZC3H11A, PHF11, RPL19P18, STAG1, GSTCD, SNHG33, FANCL, ZNF730, RP11-430C1.2, AP000347.2,
SAP18P2, TMEM168, RPL5P17, FLOT2, ZSCAN26, AC024560.3, NDUFA5, RP11-452G18.2, PPIAL4D, RNF43, MFSD6, RP3-348I23.3, CNOT8, UBTFL7, DNTTIP2, KY, RP11-508N22.6, TIMCCP1, DERL2, ZNF33A, PDE4D, TXNP5, AC092881.1, GRIP1, DPY19L4,
RP11-96C23.11, MAP1LC3P, GTF2IP1, HMGB1P11, THAP12P7, TBC1D23, RPL9P31, ZNF826P, AC026248.1, MRPS21P3, RP3-382I10.7, PCNAP3, ACP1, ELAVL1, HNRNPCP4, EFHC1, OSBPL3, FAM3C, CTD-2090I13.3, RP11-133K1.1, MBNL2, RP11-364L4.1, RP11-30K9.1, IQCF3, B3GALT5,
RP4-575N6.2, RP11-745A24.2, RPS18P6, SELENOF, RP11-486M3.3, SOS1, CRYBA1, TWF1P1, PKIG, PIAS1, CTD-2339M3.1, ELOCP2, PHF14, PSMD4, METTL16, RP11-190C22.1, RP11-403N16.5, TMEM182, RAB3IP, TRGV3, ANXA2P3, PDHX, RP11-305M3.2, HNRNPCP3, RP11-552O4.2

Transcription factor: ZNF678 (zinc finger protein 678)
